TET1 (tet methylcytosine dioxygenase 1)
Homo sapiens, ChEA3 tissue library, prostate

Content: genes co-expressed with the factor in samples of this tissue

Co-expressed genes (300):
SBF2, BMS1P1, DISC1, CACNB2, EPC1, NOTCH2NLA, ASH1L, NHLRC2, MDM4, ZNF37A, PBX1, INSYN2A, GPATCH2L, ATF7IP, ZNF37BP, DIP2C-AS1, NBPF9, RP11-9J18.1, AKT3, ZNF280D, TIMM23B, HLA-L, RP11-849H4.2, RC3H1, ZNF33B,
ZNF549, RNF169, CC2D2B, USP6NL, FRMD4A, DNAH14, ZBTB37, ZEB1, MYO9A, CCDC7, ZNF33A, SLF2, ARHGAP12, PFN1P2, MACF1, ZNF345, SLC22A25, POLR1HASP, FAM186A, ESRRG, ZNF493, ZNF611, YLPM1, RP11-646I6.3, TTBK2,
RP11-226E21.4, RORA, WHAMMP3, TEX9, TIAM2, ZNF124, TAOK1, ZNF483, RRN3P1, ZNF891, TPTE2P2, CTD-2245F17.3, DET1, GTF2IP7, CTD-2311M21.2, AGO3, POU5F2, RP11-568K15.1, SMG1P1, MLLT10, RABGAP1L, RP11-726G1.1, DDHD1, CFAP70, USP49,
CTD-2554C21.2, RP11-453N18.1, B4GALNT2, RAB3B, GLYATL1P1, ZNF586, NBEA, NUTM2D, LRRC37A3, ZRANB1, ATM, LCOR, ABCA9, PLEKHA5, EFCAB13, KMT2A, TET2, INO80D, POU2F1, RP11-504P24.3, MRTFB, LRRC37B, TIGD1, ZBED6, ABCA6,
ARL17B, CFL1P1, MBD5, BPTF, TSSC2, RP11-308D16.2, ERVW-1, LRP2BP, TPH2, CECR7, ASPA, BBIP1, KATNAL2, NFIA, SHPRH, ZNF808, FLRT1, ZNF154, ZNF470, SMAD2, RUFY2, GOLGA8N, IGFL4, TATDN1P1, N4BP2L2,
ZNF141, ATF7IP2, LINC00680, NOPCHAP1, RALGAPA1, NXNL2, REV3L, ZFP14, KIAA0825, TVP23C, PLA2R1, ACSM2A, PARP8, NPAP1, TUT4, AKAP13, CATSPER2, RYR3, GLYATL1P4, MGA, ZNF529, PHC3, SMG1, ELK4, TBC1D12,
DPY19L2P1, DRC8, SFT2D2, TRDMT1, MPV17L, AP000769.1, OLA1P3, KRABD5, FAM153B, DTWD1, ODF2L, TPCN2, RASGRP1, SLFN12L, FAM47E, ZNF773, PGR, PUS7L, ACOT11, HERC1, FAM13C, AMN1, VPS13C, CA5B, TSPAN10,
PLXDC2, PPP1R12B, B3GALT2, AC004813.1, NUTM2B, MRPS31P5, ZDHHC15, AKR1B15, INTS6, LPAL2, TAS2R30, SHC4, ZNF333, FMO5, ZNF382, ABRAXAS1, CAPS2, RPAP2, NEDD4, ZNF417, FRA10AC1, RP11-455G16.1, DYNAP, GOLGA2P5, HELB,
SPATA6L, ZNF33BP1, RP11-252A24.2, CUBN, FBXL20, MAGI2, TPTEP1, PCF11, EFHC1, GVINP1, KANSL1, CPLANE1, RP11-174O3.3, BTBD18, BCO2, CSPG4P12, ATXN3, NUDT13, ZNF790, AC092881.1, TRIM44, MACROD2, SYT15, JMJD1C, RP11-551L14.4,
UBE2Q2P2, GSG1, ZNF519, ZNF354B, SCART1, PPP2R2B, RP11-33B1.1, RP11-677N16.1, LRMDA, RP11-176H8.1, KCNN3, CARINH, AF111168.1, LTO1, RAB3IP, VTI1A, RPL23AP61, CENPC, ZNF670-ZNF695, CC2D2A, LRP6, STARD9, NPIPB4, STXBP4, GAB2,
ANKRD36, FARP1, NSUN6, TTC7B, PDE3B, ZSCAN30, HLA-DQA1, PPIP5K2, PIEZO2, RP5-1063M23.3, PARGP1, RGPD5, SUGT1, UBN2, SYT2, GALR1, ALG11, CCDC125, HTN3, ZNF487, UVRAG, ZBTB20, ARID5B, VSTM4, FGF13,
TBCK, CEP350, ZNF233, TESPA1, LRCH1, ZNF442, ZKSCAN8, LRCH3, PIGL, TTC6, ADGRD1, SUZ12P1, WFDC11, LHFPL5, PDSS1P1, MON2, FAM153CP, SMG1P7, CCDC122, OR11A1, RUNX1T1, CCDC30, ANKLE1, AGAP4, ARID1B
